GO term: positive regulation of cell communication
Species: Danio rerio
Database: Gene Ontology annotations
Description: Any process that increases the frequency, rate or extent of cell communication. Cell communication is the process that mediates interactions between a cell and its surroundings. Encompasses interactions such as signaling or attachment between one cell and another cell, between a cell and an extracellular matrix, or between a cell and any other aspect of its environment.
Identifier: GO:0010647
Parent terms: is a regulation of cell communication; is a positive regulation of cellular process
Regulates: positively regulates cell communication
Child terms with annotated genes: positive regulation of signal transduction (303); positive regulation of hormone secretion (12); positive regulation of synaptic transmission (16); positive regulation of Wnt protein secretion (1)
Aspect: biological process
Further genes annotated only to more specific terms: 332
Evidence codes: IEA electronic annotation

Genes annotated directly (2):
- htr6 (5-hydroxytryptamine receptor 6): involved in, IEA
- erbb4a (erb-b2 receptor tyrosine kinase 4a): involved in, IEA
